# abnormal urine color

Organism: Mus musculus
Source: Mouse Genome Informatics, Mammalian Phenotype annotations of single-gene genotypes

any alteration from the usual straw-coloration of the urine

Genes whose perturbation gives this phenotype (4):
- Chrna3 (cholinergic receptor, nicotinic, alpha polypeptide 3): Chrna3<tm1Bay>/Chrna3<tm1Bay> PMID:10318955
- Hgd (homogentisate 1, 2-dioxygenase): Hgd<aku>/Hgd<aku> PMID:8188247
- Uox (urate oxidase): Uox<tm1Bay>/Uox<tm1Bay> PMID:11316859
- Xpnpep1 (X-prolyl aminopeptidase (aminopeptidase P) 1, soluble): Xpnpep1<Gt(S22-1B1)Sor>/Xpnpep1<Gt(S22-1B1)Sor> PMID:23131567

Further genes annotated to more specific terms (10):
- Aga (aspartylglucosaminidase)
- Aprt (adenine phosphoribosyl transferase)
- Aqp2 (aquaporin 2)
- Cys1 (cystin 1)
- Hmbs (hydroxymethylbilane synthase)
- Mocos (molybdenum cofactor sulfurase)
- Pdss2 (prenyl (solanesyl) diphosphate synthase, subunit 2)
- Ttc7 (tetratricopeptide repeat domain 7)
- Uros (uroporphyrinogen III synthase)
- Vamp8 (vesicle-associated membrane protein 8)

Identifier: MP:0003619
Synonyms: abnormal urine colour
Parent terms: is a abnormal urine homeostasis
Child terms with annotated genes: colorless urine (8); erythruria (2)
